# MP:0005058 abnormal lysosome morphology

Organism: Mus musculus
Source: Enrichr library MGI Mammalian Phenotype 2017
Set type: genes associated with a phenotype

Genes (30):
Vps35, Asah1, Pink1, Uvrag, Cln3, Glmp, Atp13a2, Lamtor1, Kif5b, Gaa, Naglu, Sgsh, Gusb, Man2b1, Coq7, Aga, Tpp1, Atg5, Ctsa, Sort1, Npc2, CTSV, Cryba1, Zfyve26, Hgsnat,
Lyst, Acp2, Gnptab, Idua, Neu1
